# Congenital adrenal hyperplasia due to 21 hydroxylase deficiency

Organism: Homo sapiens
Source: DisGeNET, all sources
Class: Congenital Abnormality

Score 0.3 or more (1):
- CYP21A2 (cytochrome P450 family 21 subfamily A member 2)

Score 0.1 to 0.3 (2):
- CYP21A1P (cytochrome P450 family 21 subfamily A member 1, pseudogene)
- POMC (proopiomelanocortin)

Score below 0.1, mostly text-mined (47):
- HLA-B (major histocompatibility complex, class I, B)
- AR (androgen receptor)
- C4B (complement C4B (Chido/Rodgers blood group))
- CYP2B6 (cytochrome P450 family 2 subfamily B member 6)
- GLO1 (glyoxalase I)
- HSD3B2 (hydroxy-delta-5-steroid dehydrogenase, 3 beta- and steroid delta-isomerase 2)
- TNXB (tenascin XB)
- C4A (complement C4A (Chido/Rodgers blood group))
- CYP2C19 (cytochrome P450 family 2 subfamily C member 19)
- NR3C1 (nuclear receptor subfamily 3 group C member 1)
- DKK1 (dickkopf Wnt signaling pathway inhibitor 1)
- C4B_2 (complement component 4B (Chido/Rodgers blood group), copy 2)
- ARR3 (arrestin 3)
- AZF1
- CASR (calcium sensing receptor)
- CRH (corticotropin releasing hormone)
- CXADR (CXADR cell adhesion molecule)
- CYP3A7 (cytochrome P450 family 3 subfamily A member 7)
- CYP3A4 (cytochrome P450 family 3 subfamily A member 4)
- CYP11B1 (cytochrome P450 family 11 subfamily B member 1)
- CYP17A1 (cytochrome P450 family 17 subfamily A member 1)
- FPR2 (formyl peptide receptor 2)
- GH1 (growth hormone 1)
- GNRH1 (gonadotropin releasing hormone 1)
- GRB7 (growth factor receptor bound protein 7)
- HLA-A (major histocompatibility complex, class I, A)
- HLA-DOA (major histocompatibility complex, class II, DO alpha)
- HSD3B1 (hydroxy-delta-5-steroid dehydrogenase, 3 beta- and steroid delta-isomerase 1)
- HSD17B1 (hydroxysteroid 17-beta dehydrogenase 1)
- IDS (iduronate 2-sulfatase)
- IGF2 (insulin like growth factor 2)
- IRS1 (insulin receptor substrate 1)
- NR3C2 (nuclear receptor subfamily 3 group C member 2)
- TNFRSF11B (TNF receptor superfamily member 11b)
- PRKAR1A (protein kinase cAMP-dependent type I regulatory subunit alpha)
- TRIM27 (tripartite motif containing 27)
- BRD2 (bromodomain containing 2)
- SPG7 (SPG7 matrix AAA peptidase subunit, paraplegin)
- TNFRSF1B (TNF receptor superfamily member 1B)
- TNXA (tenascin XA (pseudogene))
- TNFSF11 (TNF superfamily member 11)
- NR1I2 (nuclear receptor subfamily 1 group I member 2)
- NR1I3 (nuclear receptor subfamily 1 group I member 3)
- TRIM13 (tripartite motif containing 13)
- CAPN10 (calpain 10)
- CFC1 (cryptic, EGF-CFC family member 1)
- CXADRP1 (CXADR pseudogene 1)

UMLS: C2936858
